plantaris
Mus musculus, Alliance of Genome Resources curated wild-type expression

Identifier: EMAPA:36254
Parent terms: is a lower leg muscle
Aspect: anatomical structure

Genes expressed here (33):
- Aimp1 (aminoacyl tRNA synthetase complex-interacting multifunctional protein 1): (TS25, RNA in situ) PMID:11232242
- Akt1 (Akt serine/threonine kinase 1): (TS28, western) PMID:25179606
- Atp2a1 (ATPase, Ca++ transporting, cardiac muscle, fast twitch 1): (TS28, RT-PCR) PMID:25640239
- Atp5f1a (ATP synthase F1 subunit alpha): (TS28, western) PMID:27597886
- Cox4i1 (cytochrome c oxidase subunit 4I1): (TS28, western) PMID:27597886
- Creb1 (cAMP responsive element binding protein 1): (TS28, western) PMID:25179606
- Des (desmin): (TS28, immunohistochemistry) PMID:25179606
- Dmd (dystrophin, muscular dystrophy): (TS28, immunohistochemistry) PMID:27597886; (TS26, immunohistochemistry) PMID:27597886
- Gys1 (glycogen synthase 1, muscle): (TS28, western) PMID:27597886
- Hk2 (hexokinase 2): (TS28, western) PMID:27597886
- Hspg2 (perlecan (heparan sulfate proteoglycan 2)): (TS28, immunohistochemistry) PMID:25179606
- Lmnb1 (lamin B1): (TS28, western) PMID:27597886
- Mapk1 (mitogen-activated protein kinase 1): (TS28, western) PMID:25179606
- Mapk3 (mitogen-activated protein kinase 3): (TS28, western) PMID:25179606
- Mrln (myoregulin): (TS28, RT-PCR) PMID:25640239
- Mstn (myostatin): (TS28, northern) PMID:9139826
- Myh1 (myosin, heavy polypeptide 1, skeletal muscle, adult): (TS28, immunohistochemistry) PMID:29168801
- Myh2 (myosin, heavy polypeptide 2, skeletal muscle, adult): (TS28, immunohistochemistry) PMID:27597886; (TS28, immunohistochemistry) PMID:18310078; 2 more
- Myh4 (myosin, heavy polypeptide 4, skeletal muscle): (TS28, immunohistochemistry) PMID:25179606; (TS28, immunohistochemistry) PMID:29168801
- Myh7 (myosin, heavy polypeptide 7, cardiac muscle, beta): (TS28, immunohistochemistry) PMID:18310078; (TS28, immunohistochemistry) PMID:29168801; 1 more
- Myoz2 (myozenin 2): (TS28, RNA in situ) PMID:11114196
- Ndufa9 (NADH:ubiquinone oxidoreductase subunit A9): (TS28, western) PMID:27597886
- Pax7 (paired box 7): (TS28, immunohistochemistry) PMID:25179606
- Prkar2a (protein kinase, cAMP dependent regulatory, type II alpha): (TS28, western) PMID:25179606
- Rps6 (ribosomal protein S6): (TS28, western) PMID:25179606
- Rps6kb1 (ribosomal protein S6 kinase B1): (TS28, western) PMID:25179606
- Rtn4 (reticulon 4): (TS28, western) PMID:27418600
- Six1 (sine oculis-related homeobox 1): (TS28, western) PMID:27597886; (TS28, immunohistochemistry) PMID:27597886; 1 more
- Slc2a4 (solute carrier family 2 (facilitated glucose transporter), member 4): (TS28, western) PMID:27597886
- Smtnl1 (smoothelin-like 1): (TS28, immunohistochemistry) PMID:18310078; (TS28, western) PMID:18310078
- Synm (synemin, intermediate filament protein): (TS28, immunohistochemistry) PMID:25179606
- Uqcrc1 (ubiquinol-cytochrome c reductase core protein 1): (TS28, western) PMID:27597886
- Zfp106 (zinc finger protein 106): (TS27, RT-PCR) PMID:27418600; (TS28, RT-PCR) PMID:27418600
